GO term: forebrain neuron differentiation
Species: Homo sapiens
Database: Gene Ontology annotations
Description: The process in which a relatively unspecialized cell acquires specialized features of a neuron that will reside in the forebrain.
Identifier: GO:0021879
Parent terms: is a central nervous system neuron differentiation; part of forebrain generation of neurons
Child terms with annotated genes: striatal medium spiny neuron differentiation (3); forebrain neuron fate commitment (1); forebrain neuron development (21); cerebral cortex neuron differentiation (12); thyroid-stimulating hormone-secreting cell differentiation (1)
Aspect: biological process
Evidence codes: IEA electronic annotation

Genes annotated directly (2):
- ASCL1 (achaete-scute family bHLH transcription factor 1): involved in, IEA
- CSF1R (colony stimulating factor 1 receptor): involved in, IEA

Further genes annotated to more specific terms (34):
ADAT2, ADAT3, ATP7A, BLOC1S2, BMP2, C21orf91, CHD5, DISC1, DRD1, DRD2, EOMES, FGF8, FGFR2, INHBA, LHX6, LHX8, NDNF, NRP1, NRP2, OGDH, OPHN1, PAFAH1B1, PLXNA1, PLXNA3, RAPGEF2,
SCYL2, SEMA3E, SHANK3, SIN3A, TBR1, TOX, UQCRQ, ZMIZ1, ZSWIM6
